Organism: Homo sapiens
Source: ChEA3 tissue library, endocrine glands
Content: genes co-expressed with the factor in samples of this tissue

Co-expressed genes (300):
ATP2C1 IPO8 ZNF204P DROSHA GLS2 RAB11FIP3 CCDC25 TDRD7 ENPP4 VPS36 PIGO ZMYND11 ADCK2 CFAP97 PTPRA VAMP4 VPS26B GOLGA5 SLAIN1 EXOC7 CBX7 SNRNP200 IFT54 TM9SF2 PRUNE1
EXD2 MAGEE1 ZC3H13 CD9 CMTR1 MBTPS1 KLHDC9 DDX54 RNF38 DHX40 PPM1M KDF1 RERE MARF1 COG6 HNRNPUL2-BSCL2 PDE4A ZNF664 TFCP2 LEMD2 SACM1L EFCAB14 ZBTB4 TRIM8 ZC3H7B
USO1 NARS1 STK16 AAMP DAG1 GPR107 CSNK1G2 TOP2B DLG3 JADE2 NDST2 CCNG1 TMEM129 RFXAP CTDSP2 CASC3 RNF13 ZNF30 RUSF1 C2CD5 CPLANE2 NBR1 RPA1 PACSIN2 ANXA11
URI1 RP11-835E18.4 RAB5B HNRNPA2B1 NAA80 DDX23 LARP1 SOS1 EIF4E3 ZDHHC1 DDRGK1 HSFX1 ARF3 PEX5 ODAD4 ILDR1 ABTB1 SMARCC1 RBM17 PGRMC2 BCL2L2 DARS1 STK25 MAP7 ARHGEF16
VANGL2 DDX42 CTPS2 MINK1 MOCS2 KLHL12 IGIP CTD-2331H12.5 CALCOCO1 PAFAH1B1 SH3GLB2 IGLV5-52 SEC23B TATDN2 GNB1 FBXL5 HTATSF1 PLD2 CNOT12 RNPEP ZCCHC14 ZNF607 SAP30L NFIC PDGFC
TTC13 SPIN1 TIGD4 RBL2 TGOLN2 ACTR1B PAM CHD3 UBTF GGT7 AHCYL1 TEX261 ZNF229 C11orf52 PRKCSH TMX4 LMBRD1 PRIMPOL FCF1P2 MYOF MAPKAP1 SEPTIN8 CRYZ TJP2 NAGA
CYFIP1 CTCF BLTP2 DENND1C CDC42BPB IARS2 PDCD6IP NLRX1 BLVRA IFIT5 STAT6 ARL1 ERLIN2 CTNNA1 FTSJ3 RXRB SNX4 KRABD3 SCP2 ATP6AP2 ZBTB49 GTF2A1 N4BP3 PRRC2A TDRKH
GRIK5 MIR1199 PRRG2 SEPTIN2 FYCO1 VPS16 PLXNB2 AC006449.1 AC006449.2 MUS81 AGPS MFSD6 ZNF777 FLOT2 ATPSCKMT AP2B1 PABIR2 PEX7 MLLT6 DDR1 GORASP1 CSDE1 PTPRF SLC35D2 TAB1
RETREG2 DCTN1 ELMO3 CENPS PTPN23 SEPTIN5 TMX3 CDC50A ZER1 NFE2L1 LMBRD2 FAM120A RGS14 ZNF837 WDR1 TRMT1L CSRP1 PTTG1IP GANAB DCAF8 LIMCH1 HDAC7 PRPF6 SEPTIN9 PHC1P1
CYP39A1 WDTC1 TAF15 CFAP36 SLC12A4 HNRNPA0 CAST EIF3C NUCKS1 HERC3 SLC35A1 HMCES TMEM43 LZTR1 LANCL1 HNRNPR SAFB SSRP1 C1orf210 DBNDD2 CPSF6 SLC44A1 SMO CHMP5 ATXN10
AF186192.5 GPR27 CCDC61 CUX1 APPL1 PPFIBP2 SETD3 KRCC1 MBP CDC50B ARL6 RXRA ZBTB22 RP1-130H16.18 PIP4K2B TLE5 PLEKHB1 PPP1R12C ZNF41 CLEC5A DMRT3 WDR35 PCMTD2 LMTK3 TBC1D1
AARS1 SSH3 ZMYND15 RNF187 HNRNPA1 FUS CIRBP ZNF76 GLTPD2 ZNF512B GOLGA2 TAOK2 FAAH2 GAA AFAP1L2 CDC42BPG CDIPT NUB1 CLPTM1L SMC1A TOM1L1 NPM2 ALCAM CCNO VWA8

Transcription factor: ZBTB14 (zinc finger and BTB domain containing 14)
